hexosaminidase activity
Sus scrofa, Gene Ontology annotations

Catalysis of the cleavage of hexosamine or N-acetylhexosamine residues (e.g. N-acetylglucosamine) residues from gangliosides or other glycoside oligosaccharides.

Identifier: GO:0015929
Parent terms: is a hydrolase activity, hydrolyzing O-glycosyl compounds
Child terms with annotated genes: hyalurononglucosaminidase activity (8); alpha-N-acetylglucosaminidase activity (1); beta-N-acetylhexosaminidase activity (4); alpha-N-acetylgalactosaminidase activity (1); endogalactosaminidase activity (2)
Aspect: molecular function
Evidence codes: IBA biological aspect of ancestor; IEA electronic annotation

Genes annotated directly (2):
- HEXD (hexosaminidase D): enables, IEA; IBA
- OGA (O-GlcNAcase): enables, IEA

Further genes annotated to more specific terms (13):
GM2A, NAGLU, HYAL1, NAGA, CEMIP, HYAL3, HEXB, HEXA, HPX, CEMIP2, HYAL4, SPAM1, HYAL2
